# salt gland

Organism: Homo sapiens
Source: Harmonizome dataset TISSUES Text-mining Tissue Protein Expression Evidence Scores
Set type: tissue
Association: protein-tissue associations from automated text-mining of biomedical literature
Measurement: association by text-mining

A specialized gland in marine animals that excretes the excess salt taken into the body. (BRENDA Tissue and Enzyme Source Ontology, BTO_0001204)

Genes (36):
DNAH8, APH1A, FBF1, DGKD, ATP5MC2, ATP5MC1, ATP5MC3, VIP, AVP, ATP11A, TBK1, ANTXR2, ALDH18A1, FXYD3, AQP3, MGAM, ANXA3, MNX1, KCNMA1, HSPB8, PPA1, FXYD1, NPPA, SOS1, AMY2A,
HSPA9, CKM, WT1, SLC25A16, P2RY2, COX5A, ABCC3, MLX, TRIM37, CAT, IDH2
